Organism: Macaca mulatta
Source: Gene Ontology annotations
Aspect: biological process
Evidence codes: IEA electronic annotation

Genes annotated directly (1):
- CHFR (checkpoint with forkhead and ring finger domains): involved in, IEA

Further genes annotated to more specific terms (1):
- TTK (TTK protein kinase)

GO term: meiotic spindle checkpoint signaling
A signal transduction process that contributes to a cell cycle checkpoint that delays the metaphase/anaphase transition of a meiotic nuclear division until the spindle is correctly assembled and that the chromosomes are attached to the spindle.
Identifier: GO:0044779
Synonyms: intracellular signal transduction involved in meiotic spindle checkpoint; intracellular signal transduction pathway involved in meiotic spindle checkpoint; intracellular signaling cascade involved in meiotic spindle checkpoint; intracellular signaling pathway involved in meiotic spindle checkpoint; meiotic spindle checkpoint
Parent terms: is a spindle checkpoint signaling; is a meiotic cell cycle checkpoint signaling; is a negative regulation of metaphase/anaphase transition of meiotic cell cycle
Child terms with annotated genes: meiotic spindle assembly checkpoint signaling (1)
